Gene set: BIOCARTA_STAT3_PATHWAY
Species: Homo sapiens
Database: MSigDB 2026.2.Hs, BioCarta pathways
Description: Stat3 Signaling Pathway

Members (8):
- MAPK3 (mitogen-activated protein kinase 3)
- MTOR (mechanistic target of rapamycin kinase)
- TYK2 (tyrosine kinase 2)
- STAT3 (signal transducer and activator of transcription 3)
- JAK2 (Janus kinase 2)
- MAPK1 (mitogen-activated protein kinase 1)
- JAK1 (Janus kinase 1)
- JAK3 (Janus kinase 3)
